Gene list: PMC7913870 F3
Species: Homo sapiens
Database: Enrichr library PFOCR Pathways 2023
Study: PMC7913870
Set type: genes read from a pathway figure of a published paper
Resource: https://pfocr.wikipathways.org/

Genes (10):
- ALK (ALK receptor tyrosine kinase)
- ELL (elongation factor for RNA polymerase II)
- EZH2 (enhancer of zeste 2 polycomb repressive complex 2 subunit)
- FRY (FRY microtubule binding protein)
- IKBKE (inhibitor of nuclear factor kappa B kinase subunit epsilon)
- LATS1 (large tumor suppressor kinase 1)
- LATS2 (large tumor suppressor kinase 2)
- STK3 (serine/threonine kinase 3)
- STK4 (serine/threonine kinase 4)
- TAFAZZIN (tafazzin, phospholipid-lysophospholipid transacylase)
